phospholipid transport
Macaca mulatta, Gene Ontology annotations

The directed movement of phospholipids into, out of or within a cell, or between cells, by means of some agent such as a transporter or pore. Phospholipids are any lipids containing phosphoric acid as a mono- or diester.

Identifier: GO:0015914
Parent terms: is a lipid transport; is a organophosphate ester transport
Child terms with annotated genes: phospholipid transfer to membrane (5); aminophospholipid transport (7); phospholipid efflux (11); phospholipid translocation (47); lysophospholipid transport (2); intermembrane phospholipid transfer (6); ceramide 1-phosphate transport (4)
Aspect: biological process
Evidence codes: IBA biological aspect of ancestor; IEA electronic annotation

Genes annotated directly (3):
- OSBPL5 (oxysterol binding protein like 5): involved in, IEA; IBA
- PLTP (phospholipid transfer protein): involved in, IEA; IBA
- PRELID3A (PRELI domain containing 3A): involved in, IEA; IBA

Genes annotated directly: involved in, IEA (32):
- ABCA3 (ATP binding cassette subfamily A member 3)
- ATP10A (ATPase phospholipid transporting 10A (putative))
- ATP10B (ATPase phospholipid transporting 10B (putative))
- ATP10D (ATPase phospholipid transporting 10D (putative))
- ATP11A (ATPase phospholipid transporting 11A)
- ATP11B (ATPase phospholipid transporting 11B (putative))
- ATP11C (ATPase phospholipid transporting 11C)
- ATP8A1 (ATPase phospholipid transporting 8A1)
- ATP8A2 (ATPase phospholipid transporting 8A2)
- ATP8B1 (ATPase phospholipid transporting 8B1)
- ATP8B2 (ATPase phospholipid transporting 8B2)
- ATP8B3 (ATPase phospholipid transporting 8B3)
- ATP8B4 (ATPase phospholipid transporting 8B4 (putative))
- ATP9A (ATPase phospholipid transporting 9A (putative))
- ATP9B (ATPase phospholipid transporting 9B (putative))
- LDLR (low density lipoprotein receptor)
- MTTP (microsomal triglyceride transfer protein)
- OSBP (oxysterol binding protein)
- OSBPL8 (oxysterol binding protein like 8)
- PCTP (phosphatidylcholine transfer protein)
- PITPNA (phosphatidylinositol transfer protein alpha)
- PITPNB (phosphatidylinositol transfer protein beta)
- PITPNC1 (phosphatidylinositol transfer protein cytoplasmic 1)
- PITPNM1 (phosphatidylinositol transfer protein membrane associated 1)
- PITPNM2 (phosphatidylinositol transfer protein membrane associated 2)
- PITPNM3 (PITPNM family member 3)
- SCARB1 (scavenger receptor class B member 1)
- TRIAP1 (TP53 regulated inhibitor of apoptosis 1)
- VAPA (VAMP associated protein A)
- VPS13A (vacuolar protein sorting 13 homolog A)
- VPS13C (vacuolar protein sorting 13 homolog C)
- VPS13D (vacuolar protein sorting 13 homolog D)

Genes annotated directly: involved in, IBA (4):
PRELID1, PRELID2, PRELID3B, TIPE3

Further genes annotated to more specific terms (53):
CDC50B, CDC50A, PLEKHA8, OSBPL9, PLSCR2, XKR7, P2RX7, PLSCR1, ABCG1, ABCA4, XKR8, PLSCR4, ABCB1, ABCC1, LOC100425888, PLSCR5, OSBPL11, SLC66A2, APOA4, VAPB, ATG9A, ABCA1, APOE, APOA5, OSBPL10,
ANO5, ANO3, ABCA12, ANO7, APOA2, VAT1, TRPC5, VDAC2, ANO4, SERINC5, VMP1, ANO6, APOC1, STARD7, SPNS1, ABCB4, CERT1, APOA1, SERINC3, ABCA7, MFSD2A, ATG9B, GLTP, LOC715778, PLSCR3,
CPTP, XKR4, SCARB2
